GO term: cellular response to interferon-beta
Species: Mus musculus
Database: Gene Ontology annotations
Description: Any process that results in a change in state or activity of a cell (in terms of movement, secretion, enzyme production, gene expression, etc.) as a result of an interferon-beta stimulus. Interferon-beta is a type I interferon.
Identifier: GO:0035458
Synonyms: cellular response to fiblaferon; cellular response to fibroblast interferon
Parent terms: is a response to interferon-beta; is a cellular response to cytokine stimulus
Aspect: biological process
Evidence codes: IBA biological aspect of ancestor; IDA direct assay; IEA electronic annotation; IMP mutant phenotype; ISO sequence orthology; ISS sequence or structural similarity

Genes annotated directly (27):
- Acod1 (aconitate decarboxylase 1): involved in, IDA PMID:19014335
- Gbp2 (guanylate binding protein 2): acts upstream of or within, IDA PMID:19158679 | involved in, IDA PMID:18025219
- Traf3ip3 (TRAF3 interacting protein 3): acts upstream of or within, IMP PMID:31390091
- Gbp7 (guanylate binding protein 7): involved in, IDA PMID:18025219
- Camk2a (calcium/calmodulin-dependent protein kinase II alpha): acts upstream of or within, ISO | involved in, ISS; IEA; ISO
- Gbp2b (guanylate binding protein 2b): acts upstream of or within, IDA PMID:19158679
- Tgtp1 (T cell specific GTPase 1): acts upstream of or within, IDA PMID:19158679 | involved in, IBA
- Igtp (interferon gamma induced GTPase): acts upstream of or within, IDA PMID:19158679 | involved in, IBA
- Ifnb1 (interferon beta 1, fibroblast): acts upstream of or within, ISO | involved in, ISO
- Ifi203 (interferon activated gene 203): acts upstream of or within, IDA PMID:19158679 | involved in, IEA; IBA
- Trex1 (three prime repair exonuclease 1): acts upstream of or within, IDA PMID:19158679
- Ifit3 (interferon-induced protein with tetratricopeptide repeats 3): acts upstream of or within, IDA PMID:19158679
- Gbp3 (guanylate binding protein 3): acts upstream of or within, IDA PMID:19158679 | involved in, IDA PMID:18025219
- Iigp1 (interferon inducible GTPase 1): acts upstream of or within, IDA PMID:19158679 | involved in, IBA
- Ifit1 (interferon-induced protein with tetratricopeptide repeats 1): acts upstream of or within, IDA PMID:19158679
- Ddx41 (DEAD box helicase 41): acts upstream of or within, IMP PMID:21892174
- Gbp6 (guanylate binding protein 6): acts upstream of or within, IDA PMID:19158679 | involved in, IDA PMID:18025219
- Iigp1c (interferon inducible GTPase 1C): acts upstream of or within, IDA PMID:19158679
- Ifi209 (interferon activated gene 209): acts upstream of or within, IDA PMID:19158679 | involved in, IEA; IBA
- Calm1 (calmodulin 1): acts upstream of or within, ISO | involved in, IEA; ISO
- Gm11772 (predicted gene 11772): involved in, IDA PMID:31623059
- Ifi205 (interferon activated gene 205): acts upstream of or within, IDA PMID:19158679 | involved in, IEA; IBA
- Sting1 (stimulator of interferon response cGAMP interactor 1): acts upstream of or within, IMP PMID:21892174
- Aim2 (absent in melanoma 2): acts upstream of or within, IDA PMID:19158679 | involved in, IEA; IBA
- Ifitm2 (interferon induced transmembrane protein 2): involved in, ISS
- Ifi204 (interferon activated gene 204): acts upstream of or within, IDA PMID:19158679 | involved in, IEA; IBA
- Mavs (mitochondrial antiviral signaling protein): acts upstream of or within, ISO PMID:31390091

Genes annotated directly: involved in, ISO (11):
- Cdc34b (cell division cycle 34B)
- Oas1c (2'-5' oligoadenylate synthetase 1C)
- Ifnar1 (interferon (alpha and beta) receptor 1)
- Oas1e (2'-5' oligoadenylate synthetase 1E)
- Oas1a (2'-5' oligoadenylate synthetase 1A)
- Stat1 (signal transducer and activator of transcription 1)
- Oas1d (2'-5' oligoadenylate synthetase 1D)
- Oas1h (2'-5' oligoadenylate synthetase 1H)
- Cdc34 (cell division cycle 34)
- Ifnar2 (interferon (alpha and beta) receptor 2)
- Oas1f (2'-5' oligoadenylate synthetase 1F)

Genes annotated directly: involved in, IEA (4):
- Calm2 (calmodulin 2)
- Calm3 (calmodulin 3)
- Capn2 (calpain 2)
- Hcn1 (hyperpolarization activated cyclic nucleotide gated potassium channel 1)

Genes annotated directly: involved in, IBA (8):
- 9930111J21Rik1 (RIKEN cDNA 9930111J21 gene 1)
- F830016B08Rik (RIKEN cDNA F830016B08 gene)
- Gm12185 (predicted gene 12185)
- Gm4841 (predicted gene 4841)
- Gm5431 (predicted gene 5431)
- Irgm1 (immunity-related GTPase family M member 1)
- Irgm2 (immunity-related GTPase family M member 2)
- Tgtp2 (T cell specific GTPase 2)

Genes annotated directly: involved in, IEA; ISO (7):
- Ndufa13 (NADH:ubiquinone oxidoreductase subunit A13)
- Ube2k (ubiquitin-conjugating enzyme E2K)
- Trim6 (tripartite motif-containing 6)
- Irf1 (interferon regulatory factor 1)
- Pnpt1 (polyribonucleotide nucleotidyltransferase 1)
- Htra2 (HtrA serine peptidase 2)
- Ube2g2 (ubiquitin-conjugating enzyme E2G 2)

Genes annotated directly: involved in, IEA; IBA (7):
- Ifi206 (interferon activated gene 206)
- Ifi207 (interferon activated gene 207)
- Ifi208 (interferon activated gene 208)
- Ifi211 (interferon activated gene 211)
- Ifi213 (interferon activated gene 213)
- Ifi214 (interferon activated gene 214)
- Mndal (myeloid nuclear differentiation antigen like)
